Organism: Homo sapiens
Source: GeneSigDB
Tissue: Testicular
Study organism: Human
Platform: OPERON_HUMANv2
Source paper: PMID 17711579, Figure41

Genes (72):
- ACKR2 (atypical chemokine receptor 2)
- APOLD1 (apolipoprotein L domain containing 1)
- ARRDC1-AS1 (ARRDC1 antisense RNA 1)
- ASB6 (ankyrin repeat and SOCS box containing 6)
- C14orf132 (chromosome 14 open reading frame 132)
- CAPN2 (calpain 2)
- CCDC181 (coiled-coil domain containing 181)
- CCDC34 (coiled-coil domain containing 34)
- CCNB3 (cyclin B3)
- CD2AP (CD2 associated protein)
- CD99L2 (CD99 molecule like 2)
- CENPS (centromere protein S)
- CLSTN2 (calsyntenin 2)
- COL5A2 (collagen type V alpha 2 chain)
- CORO7 (coronin 7)
- DIAPH3 (diaphanous related formin 3)
- ELMO3 (engulfment and cell motility 3)
- ERCC2 (ERCC excision repair 2, TFIIH core complex helicase subunit)
- FAM117A (family with sequence similarity 117 member A)
- FAM217B (family with sequence similarity 217 member B)
- FSTL1 (follistatin like 1)
- FTHL17 (ferritin heavy chain like 17)
- FZD6 (frizzled class receptor 6)
- GAS1 (growth arrest specific 1)
- GRB14 (growth factor receptor bound protein 14)
- IFT81 (intraflagellar transport 81)
- IGFBP6 (insulin like growth factor binding protein 6)
- IL15 (interleukin 15)
- ING2 (inhibitor of growth family member 2)
- KATNB1 (katanin regulatory subunit B1)
- LPP (LIM domain containing preferred translocation partner in lipoma)
- MORN1 (MORN repeat containing 1)
- MRPS16 (mitochondrial ribosomal protein S16)
- MTM1 (myotubularin 1)
- MYH3 (myosin heavy chain 3)
- NADSYN1 (NAD synthetase 1)
- NAPG (NSF attachment protein gamma)
- NEK1 (NIMA related kinase 1)
- NFKBIZ (NFKB inhibitor zeta)
- NRIP1 (nuclear receptor interacting protein 1)
- OMD (osteomodulin)
- OSGEP (O-sialoglycoprotein endopeptidase)
- PALS1 (protein associated with LIN7 1, MAGUK p55 family member)
- PGAP1 (post-GPI attachment to proteins inositol deacylase 1)
- PHF20 (PHD finger protein 20)
- PLGRKT (plasminogen receptor with a C-terminal lysine)
- PNOC (prepronociceptin)
- PRB3 (proline rich protein BstNI subfamily 3)
- PSMF1 (proteasome inhibitor subunit 1)
- PTPN2 (protein tyrosine phosphatase non-receptor type 2)
- RNF103 (ring finger protein 103)
- RNF125 (ring finger protein 125)
- RNF5 (ring finger protein 5)
- SLC18B1 (solute carrier family 18 member B1)
- SLC24A1 (solute carrier family 24 member 1)
- SLC38A3 (solute carrier family 38 member 3)
- SMC2 (structural maintenance of chromosomes 2)
- SNIP1 (Smad nuclear interacting protein 1)
- SNX16 (sorting nexin 16)
- SPATA20 (spermatogenesis associated 20)
- SPTAN1 (spectrin alpha, non-erythrocytic 1)
- TERF1 (telomeric repeat binding factor 1)
- THBS1 (thrombospondin 1)
- TIA1 (TIA1 cytotoxic granule associated RNA binding protein)
- TIMP3 (TIMP metallopeptidase inhibitor 3)
- TMOD2 (tropomodulin 2)
- TUBD1 (tubulin delta 1)
- USP3 (ubiquitin specific peptidase 3)
- USP32 (ubiquitin specific peptidase 32)
- VPS13C (vacuolar protein sorting 13 homolog C)
- WDR4 (WDR4 tRNA N7-guanosine methyltransferase non-catalytic subunit)
- WDR76 (WD repeat domain 76)

Signature: Testicular_Duale07_79genes
Figure 4. Hierarchical clustering analysis of 79 genes. These genes have been identified as being commonly expressed in microarray data from GSE1818  and in our SAM identified genes.
